# regulation of collateral sprouting of intact axon in response to injury

Organism: Mus musculus
Source: Gene Ontology annotations
Aspect: biological process
Evidence codes: IMP mutant phenotype

Any process that modulates the frequency, rate or extent of collateral sprouting of an intact axon as a result of injury to an axon.

Genes annotated directly (1):
- Omg (oligodendrocyte myelin glycoprotein): acts upstream of or within, IMP PMID:18692574

Identifier: GO:0048683
Parent terms: is a regulation of collateral sprouting; is a regulation of axon regeneration
Regulates: regulates collateral sprouting of intact axon in response to injury
